# ATP-dependent activity, acting on RNA

Organism: Pseudomonas aeruginosa PAO1
Source: Gene Ontology annotations
Aspect: molecular function
Evidence codes: IEA electronic annotation

Catalysis of the reaction: ATP + H2O = ADP + phosphate; this reaction requires the presence of RNA, and it drives another reaction.

Genes annotated directly (1):
- rho (transcription termination factor Rho): enables, IEA

Further genes annotated to more specific terms (8):
rhl, PA1045, PA3466, PA3950, PA0428, dbpA, PA2840, PA3297

Identifier: GO:0008186
Synonyms: ATPase activity, acting on RNA; ATPase, acting on RNA; RNA-dependent adenosinetriphosphatase activity; RNA-dependent ATPase activity
Parent terms: is a ATP-dependent activity
Child terms with annotated genes: RNA helicase activity (7); DNA/RNA helicase activity (1)
